Organism: Homo sapiens
Source: miEAA, NPInter mature

microRNAs (12):
- hsa-miR-542-3p
- hsa-miR-329-3p
- hsa-miR-3138
- hsa-miR-423-5p
- hsa-miR-125b-2-3p
- hsa-miR-362-5p
- hsa-miR-483-3p
- hsa-miR-520a-3p
- hsa-miR-3190-5p
- hsa-miR-3154
- hsa-miR-759
- hsa-miR-1915-3p

microRNA set: MADD
